histone H3K4me3 reader activity
Dictyostelium discoideum, Gene Ontology annotations

A histone reader that recognizes a histone H3 trimethylated at lysine 4.

Identifier: GO:0140002
Parent terms: is a histone H3 reader activity
Aspect: molecular function
Evidence codes: IDA direct assay

Genes annotated directly (1):
- DDB_G0272054 (DUF1325 family protein): enables, IDA PMID:33721015
